Organism: Homo sapiens
Source: Probes & Drugs

Targets (16):
- PDE4B (phosphodiesterase 4B): biochemical pActivity 5.96
- PDE3B (phosphodiesterase 3B): biochemical pActivity 6.0
- PDE4D (phosphodiesterase 4D): biochemical pActivity 5.36
- PTGS1 (prostaglandin-endoperoxide synthase 1): biochemical pActivity 5.33
- BLM (BLM RecQ like helicase): biochemical pActivity 7.65
- TSHR (thyroid stimulating hormone receptor): biochemical pActivity 5.2
- PDE4A (phosphodiesterase 4A): biochemical pActivity 5.06
- AMPC: biochemical pActivity 6.2
- HPGD (15-hydroxyprostaglandin dehydrogenase): biochemical pActivity 4.45
- PDE4C (phosphodiesterase 4C): biochemical pActivity 5.96
- PDE3A (phosphodiesterase 3A): biochemical pActivity 5.89
- KDM4E (lysine demethylase 4E): biochemical pActivity 4.53
- CHRM1 (cholinergic receptor muscarinic 1): biochemical pActivity 4.8
- PDE5A (phosphodiesterase 5A): inhibitor; biochemical pActivity 6.13
- PDE2A (phosphodiesterase 2A): inhibitor; biochemical pActivity 6.52
- LMNA (lamin A/C): biochemical pActivity 4.85

Compound: MILRINONE
